# Coronary artery calcification

Organism: Homo sapiens
Source: Human Phenotype Ontology gene annotations

An accumulation of calcium and phosphate in arteries with mineral deposits in the intimal or medial layer of the vessel wall in a coronary artery.

Genes with this phenotype in their diseases (4):
- HGD (homogentisate 1,2-dioxygenase): Alkaptonuria (ORPHA:56, very frequent); alkaptonuria (OMIM:203500)
- ABCC6 (ATP binding cassette subfamily C member 6): arterial calcification, generalized, of infancy, 2 (OMIM:614473, 2/2); Generalized arterial calcification of infancy (ORPHA:51608, frequent); arterial calcification, generalized, of infancy, 1 (OMIM:208000)
- ENPP1 (ectonucleotide pyrophosphatase/phosphodiesterase 1): Generalized arterial calcification of infancy (ORPHA:51608, frequent); arterial calcification, generalized, of infancy, 1 (OMIM:208000)
- NT5E (5'-nucleotidase ecto): hereditary arterial and articular multiple calcification syndrome (OMIM:211800, 1/5); Hereditary arterial and articular multiple calcification syndrome (ORPHA:289601, occasional)

Identifier: HP:0001717
Parent terms: is a Arterial calcification; is a Abnormal coronary artery morphology
